# telangiectasia

Organism: Homo sapiens
Source: Harmonizome dataset HPO Gene-Disease Associations
Set type: phenotype
Association: gene-phenotype associations by mapping disease genes to disease phenotypes
Measurement: association by data aggregation

Genes (79):
CTC1 FERMT1 NHP2 POLD1 TMC6 NOP10 CCR6 TERC RECQL4 SKI NAGA PIK3CA CYLD BLM ENG SLC2A10 KCNAB2 GABRD CAV1 POLE SMAD4 VHL XPA USB1 ATM
ACVRL1 GNAQ ATR GLA WNT10A WRN BMPR2 PCNA TERT ERCC6 ABCC6 UVSSA HLA-DRB1 STING1 LBR SDHB SOX18 WRAP53 DDB2 COL3A1 CTSA PTEN DKC1 RASA1 PORCN
IKBKG ERCC2 DPM1 KLLN POLH SDHD SETX IRF5 GDF2 CCN2 KIT SLC37A4 TREX1 TALDO1 HFE PEPD CCM2 XPC TINF2 RAB40AL PRDM16 MASP1 LIG4 AKT1 ANTXR2
RTEL1 SDHC KIAA0319L TMC8

Link: http://compbio.charite.de/hpoweb/showterm?id=HP:0001009
